Transcription factor: ZNF571 (zinc finger protein 571)
Species: Homo sapiens
Database: ChEA3 tissue library, lymphatic
Content: genes co-expressed with the factor in samples of this tissue

Co-expressed genes (300):
AGO2, SPEN, EIF2AK3, RP11-226E21.4, AC131263.1, FBXL20, HIVEP2, OPRM1, ABCA1, KMT2A, SIPA1L1, REL, CD44, OR7A5, OTUD4, CTA-276O3.4, NSD3, AC004824.1, AC004824.2, SRGAP1, ZNF675, SLC12A6, OLA1P3, IGKV3D-7, KAT6A,
RP11-201O14.2, EP300, PRDM2, PHACTR2P1, IGKV3-20, EREG, RP11-712B9.6, SETD2, TET2, NECTIN4-AS1, CFL1P1, STK4, INTS6, RP11-1113L8.6, NFAT5, AKR1B15, CDK12, AKR1B10P2, MTRNR2L11, KDM7A, BACH1, SESN3, RP11-603J24.9, RPL21P123, PHLPP2,
NYAP2, RP3-453I5.2, TET3, BACH2, ASH1L, KAT6B, ZNF788P, ZNF562, RP11-308D16.2, ATXN7, PHF3, AP000936.1, USF3, RP11-253I19.4, RP3-425C14.6, DNAJC19P5, GATAD2B, MTRNR2L6, HOOK3, IL1B, IGHV6-1, ARID5B, MTRNR2L7, RP11-62J1.3, CBL,
KMT2C, CDKL5, SCGB3A2, AC007347.1, RP11-109N23.5, TNFAIP6, GABRB2, DCUN1D2, MXD1, ZNF506, ATXN3, CTB-20D2.1, AC005086.1, RP5-1063M23.3, AC107081.1, RP11-188C12.2, SETD5, NPAP1, RUBCN, SIMC1, IL1RN, AC073657.1, ACOT11, ZNF141, IQCF3,
IGKJ1, AC025335.1, RP11-274B21.1, CSPG4P12, FOXP1, COX7CP1, IGKV1-6, RP11-231P20.6, AC008914.1, CCNI, WHAMM, ZBTB21, ZNF430, LRRC37A15P, TTC3, RP11-849H4.2, AKAP13, JARID2, MTRNR2L10, CHMP1B2P, YLPM1, MED13, RP13-130D24.1, CTD-2568A17.1, C13orf42,
MTRNR2L5, TNRC6B, REDIC1, RP11-455G16.1, MTRNR2L2, NFKB1, AL365202.1, CLLU1, STC1, CCR7, LRRC37A5P, GTF2IP7, CFAP206, AC005086.2, CNOT1, C12orf42, RP11-478C6.4, SNX27, IGHJ3, SLC16A10, LCOR, NDE1, FARP2, RP5-1000K24.2, RP11-182I10.1,
CCSER1, AP001052.1, AC090154.1, RP11-484L7.2, FABP7, RP11-386I23.1, PLEKHD1, RC3H1, CTD-2554C21.2, AL023806.1, CTC-454I21.3, AC004953.1, AFF1, ALOX12P2, ZNF773, ABCB11, PRRC2C, ABHD12B, B4GALT1, TPM4P1, TRAJ35, NAP1L6P, RP11-266I3.1, RNF111, RP11-662B19.1,
AL132640.1, PIAS1, C5AR1, KIAA1328, HIVEP1, CLIP1, AKAP11, USP24, AMD1P4, GJB2, PKNOX1, AL353662.1, ZNF721, ZNF470, AC073072.1, TMEM210, GABRP, ZNF483, AL645728.1, BRAF, KLHL8, RLIMP1, RLF, RNF103, BRD10,
DNAJB7, PATL1, CCDC30, AL691477.1, KMT2E, UBN2, SKINT1L, TIAM2, FPR3, CHD2, RP11-465B22.3, SRARP, ZCCHC7, ZNF490, NIPBL, MAS1, CEP192, RCAN3, PAPOLG, AC011742.3, ZNF37A, DLEU1, LRRC74B, MTCO2P2, PCDHGB9P,
ADGRE2, DMBT1L1, ZNF19, LHX4, SRSF12, AF111168.1, HEATR6, CSNK2A2, PRDM7, AGO3, KRT8P46, GLB1L3, TULP4, CHP2, AC092933.4, CD55, ZNF43, FLJ42102, AL596220.1, ZNF652, HK2, ZNF782, UBE3D, ATP13A3, AC007326.1,
PROSER3, RP11-792A8.3, TRAJ32, LRRC37B, ZNF747, AC074338.4, ADAMTS9, TCP11L2, LRIG2, NAF1, SOD2, PNPLA5, RNMT, FAM193A, ST6GALNAC2, GK5, ELK4, PTH2R, SMAD3, PABPC1P1, FAM117B, C12orf76, TTC21B, CLN8, CTD-2370N5.3,
RP11-1277A3.2, MTRNR2L8, DNAI4, CCL28, RP11-10O17.1, RP11-507M3.1, TRAJ10, RP11-392O18.2, RPL23AP55, HIF1A, PLEKHA1, VMP1, ZEB1, RP13-198D9.4, IGLJ3, AC010733.5, RP11-531F16.3, ZNF445, FHAD1, CCDC148, RP11-453N18.1, BAZ1A, AGO1, CCNT1, SMIM31
